Set: PMC5442765-SCT3-6-0748-s002.xlsm-Up In P B-Unnamed 7
Species: Homo sapiens
Database: Enrichr library Rummagene signatures
Study: PMC5442765
Set type: gene sets mined from supplementary tables of open-access papers
Resource: https://rummagene.com/

Labelled up (968):
APCDD1, ANXA6, HESX1, SH3GL3, KCNK3, GPR156, SLC46A1, EGR3, PLXNC1, SHC2, LCE3C, CLDN17, CIT, TTK, CYP7B1, FAM13C, PSG6, CD101, ACSM1, HAPLN2, EME1, CKMT1A, PALMD, SLC9A9, PBX1,
ANGPTL2, PLD5, FLVCR2, SLC7A4, HAVCR2, RASL10B, ARHGAP33, GABRR2, INSYN1, RUNDC3A, SYCE1L, REEP2, TREM1, CACNA1C, TCN2, CD164L2, STRC, HPCA, P2RY14, FGF9, WSCD2, TEDC2, CFI, PLA2G3, MYH11,
CXCL14, TET1, SHCBP1, PLBD1, NEFH, RORB, RCN3, IGFL2, HS3ST4, WIPF1, CNTNAP4, TEX29, CYP4F3, GPNMB, TUBB3, APBB1, PDZK1P1, IQGAP3, CENPF, KRT1, RDM1, PHYHIP, NUF2, GGT6, NRG2,
ORC1, PSG7, TSPAN8, IGSF1, TMTC1, MRGPRF, GGTLC2, TBXAS1, BOC, SLC6A15, FBLN2, USP51, SPARC, CA11, SBSN, SBSPON, TRO, MCF2, MGAM, RNF183, AKR1B15, BST2, UGT2B15, FABP5P3, NPY1R,
HS3ST6, SARDH, RPTN, CLVS2, APOBEC3B, HSPB1, ASB12, CLXN, SYT11, ITGA10, GSTM4, GBGT1, HPN, RUMY4, ENDOU, DDIAS, SAPCD2, KRT32, GLDN, CEACAM6, ABCA8, PTCHD4, TCF4, ITGA9, CEACAM21,
CARMIL3, HLA-DOB, DLX5, GPR83, DACH2, BNC2, DNAH17, AEBP1, CYYR1, ZMAT1, RAET1L, HSD11B2, MATN4, LNP1, RAB7B, ASGR1, SPINK5, GPR15LG, GGT2P, VWA7, GGT1, AKR1B10, SEMA4G, CUX2, CD248,
MNS1, MND1, DIPK1B, MT1X, PINLYP, MEGF10, RTN4RL1, SELPLG, CHD5, FOXC2, PLA2G4E, RAD54L, KCNC2, AMDHD1, RHCG, SLAMF7, SERPINI2, FOXN1, VHL, FGF18, KCNE5, GNAO1, KCNT2, SERPINB12, TBX15,
BGN, NCKAP1L, TGM5, TTC28, FOXM1, CD4, SPC24, PTGDR2, PDE11A, TMEM266, KRT14, SPINK7, CACNB4, ELL3, CDCA3, WFDC12, JAM3, RUNX3, TUB, TREH, RAB40A, CYP2J2, CALB1, SYNGR1, DLX3,
ACSS3, FAM184A, KCNJ2, SMAD6, RAB9B, THBS1, KIF20A, PDE6B, LEMD1, SERPINE1, CCNB2, NLGN1, STAR, ELN, CTSF, CDK1, UGT2B17, SULT1A3, CCDC74B, UPK1B, DDX25, PCLAF, SPX, KIT, UAP1L1,
GAL3ST2, AQP4, NUDT10, S100A8, CLCA2, ZSWIM5, KIF2C, ADAMTS15, EDIL3, IL7, CD79A, CYP24A1, MAP2K6, PLA2G10, FANCD2, ZNF385C, H1-1, GGTLC1, DNAJB13, AMOT, FOLR1, TMEM178B, CCNB3, ESPL1, ZNF367,
IL36R, TCEAL7, SPTLC3, CXXC4, TMEM63C, ELMO1, STRCP1, IGSF9B, CEACAM7, CNTNAP2, FAM216A, SV2A, CDHR1, SAXO2, PPP2R2C, TMPRSS11A, PRODH, POU3F1, BDKRB1, TOP2A, SLC45A1, UGT1A7, CEP55, SYCE3, ARHGAP30,
STMN3, CYP11A1, TRIM9, NKPD1, SERPINC1, ZNF667, ALOX12, ATP10B, VPREB3, AP3B2, UBE2QL1, ADGRB1, RUMY3, EGFLAM, PHYHD1, EFCAB8, KCNJ1, ANKS1B, PARPBP, CD302, GRM2, TCHH, PIMREG, ST8SIA5, OSBPL7,
RBM44, NFAM1, LRMDA, PGBD5, GALNT13, KCNJ15, SCN11A, BLM, CFHR3, SLFN13, MPV17L, H1-5, MUC15, SNCG, CORIN, TLL1, SLC27A6, WFDC5, ASPM, FABP3, BBOX1, SULT1A1, ABHD14A, PRIMA1, HES7,
CA9, TMEM74, FGD5, SLFN11, KRT6A, NCCRP1, DUSP2, ITGAX, PLB1, YPEL4, DLL1, H3C14, ENPP6, ACKR3, HCK, SPAG5, CHI3L1, ACR, CNGB1, LVRN, CDH23, CALHM6, SNCAIP, TMPRSS11B, ALPK3,
MAMDC2, PEBP4, CSPG4, KNL1, LGSN, CYP1A1, UGT2B7, HAPLN3, KRT6C, SEMA6B, VWF, CHODL, SACK1C, SCN2A, CARD14, HNRNPA1L3, ADAM23, PLEKHD1, RRM2, VEGFD, GPBAR1, OVGP1, AKR1C3, STING1, CHRNE,
RNF150, FRZB, HOPX, ASF1B, GGT3P, BMPER, ABCB6, IGFBP5, RAB3A, VXN, STK32B, KRT16, UGT2B10, RIC3, OVOL1, TMEM170B, GPR85, MAGEH1, SLC26A7, PEG3, KLHL31, SCN2B, MAD2L1, TMEM121, TM4SF1,
AXIN2, NTN1, SRPX, UNC79, DSC1, CYP2C18, RIMBP3C, PAIP2B, SLFNL1, NEB, LGALS9, RSPH10B2, IQCJ, MTUS2, MCAM, CD14, S100A9, ANO5, H3C13, ZC3H12B, LZTS1, LRRC37A2, PHYHIPL, GRIA3, HVCN1,
DSG1, CENPA, UBE2C, SLC7A8, DCDC2, SPAG8, FRMD4A, GADD45G, BNIPL, NEK2, DCHS1, SYNGAP1, UPP2, KRT6B, PSG9, PAK5, OGDHL, COL11A2, CBR3, TMEM198, S100A7A, ADM, GRIP2, SPOCK1, PALD1,
ID2, FSCN3, LRRC37A, FAT2, PLCD4, THSD7B, KRT13, QPRT, KRT74, HGFAC, NEFL, CCL25, CDT1, DIAPH3, MAB21L4, RAET1G, SLC9A3, IFITM3, DGKG, TENT5B, COL23A1, CACNA2D3, HAAO, VWA3A, DDO,
CFAP45, CATSPERE, CD200, CKMT1B, TRIM31, CD8A, TK1, RIMBP3, OLFM2, NOX4, PDGFRB, VIPR1, SRL, POLR2F, ATOH8, RASD2, CPNE7, FABP6, ECM1, RDH16, CTNNA3, S100A7, CCN6, CDC45, LRRC37A3,
BRSK1, CA12, PSG1, CPT1C, GPR173, E2F2, HLA-DOA, BDNF, DLGAP5, SLC34A1, CHN1, CLEC4A, SCN8A, DSCC1, SULF1, CNTNAP1, CHST12, COL25A1, RGS14, PTTG3P, S100A7P3, NPC1L1, WDR49, ARMCX4, DOC2B,
CXCR2, ABCA9, CTSV, ADTRP, BATF3, NCAPG, GIMAP8, LRIT3, MYOM3, LCE3E, EFHC2, AKR1C2, GGTLC3, APOL2, BICC1, CCDC110, RENBP, IRX4, RAPGEF4, PATL2, PABPC5, TFAP4, NNMT, RAET1E, BUB1B,
LGALS9C, AZGP1, TGM1, PLTP, SEMA4A, TP73, TRPV6, SEMA5B, ACP3, ZBBX, TAGLN3, KRT78, AURKB, USP50, SRD5A2, VSNL1, DRD4, APOBEC3H, RECQL4, DOC2A, LSP1, GPR68, MYO1F, ENPP2, LRFN1,
HMMR, KIF18B, PCDHB15, P2RX6, THNSL2, AHSP, NFASC, ANLN, KRTDAP, PWWP3B, H3C15, ASTL, FABP5, NOTCH4, IKBIP, APOBEC3D, KEL, NPNT, DKK3, DCT, GAS1, ECT2L, GSDMA, TMEM25, CPA4,
HS3ST3B1, BRINP1, RBBP8NL, CDCA7, PSG4, EPB41L3, RORC, KRT5, SYNDIG1, FOXO6, HPDL, CALML3, NEU4, PTTG1, CFAP70, SLC7A9, CALML5, ANK2, UPK1A, ALDH8A1, CIDEB, SLC24A3, TENM2, OCA2, RAB40B,
TSPAN33, NDRG2, APOL1, SDR9C7, PGLYRP3, PLK1, HSD17B14, CDC20, STMN1, CDCA5, ASXL3, LCE3D, UGT1A8, KIF4A, DNAH6, S1PR5, UGT1A9, SLC2A5, DLGAP3, SEMA3G, KRT75, THBS4, GYPC, UBA7, IGFL3,
UGT2B4, VSIG10L, LAMA2, RSAD2, GDPD2, VAMP5, GP6, MYH14, ITIH5, CTSL, PPP2R2B, SLC22A17, TNNI1, APOL3, CNTN1, GAMT, COL5A1, PAPPA2, CEACAM5, PPARGC1A, NDN, AOC1, GASK1A, WFIKKN1, PSTPIP1,
FADS6, VCAN, PDZK1, CASS4, NUDT11, IL17RE, AKR1C1, PSG3, RUMY2, LRRC34, TRAM1L1, DIRAS1, IGSF23, ROBO2, NINJ2, TSPAN11, CGREF1, RRH, LEPR, OLFML2A, DUSP19, INSYN2B, IL23R, CLCA1, ITLN2,
RSPH10B, PTPN22, KREMEN2, PRICKLE2, ZBTB16, YPEL2, TRIP13, ROS1, LMF1, ADHFE1, KIF26A, LFNG, SELENOP, SHC3, CEACAM1, UGT2B28, PCYT1B, LCE3B, HR, HSPB8, ALOX12B, GPR35, CAPN6, KSR2, GPT,
ZDHHC11, XKRX, PLXNA4, IGFBP2, SALL2, DLX2, APOL4, COL6A1, NCAPH, PKMYT1, TNS1, SPINK6, ZDHHC11B, CRYAB, NTS, KLK13, APOBEC3G, ANKDD1A, TGFBI, TGM3, TMEM220, SGK1, OAS1, STARD8, RAB44,
ZNF365, GDF5, SALL1, PSG8, PROS1, MYO1A, STOX2, ARHGDIB, FBLN7, CYP2C9, FREM1, CYP2C19, CYP27A1, PIF1, LGALS9B, TPM2, CD93, WIPF3, RIMS4, HACD4, NEFM, FGD3, SCN4B, MOB3B, SLC26A9,
LCE3A, HS3ST3A1, DLX1, ENPP5, TRPC6, CILP, CFHR4, SH2D4B, DMBT1, DEFB1, LGR6, PDPN, APOBEC3F, SYCE2, TCEA3, MTFR2, PLXDC2, FGR, CCNB1, PCSK1, GABRR1, MUC21, HMGN5, PDE6G, HEPH,
VAV1, CAMP, LDHD, MTTP, NKD1, FCER1G, CDHR2, GNAT1, PTGS1, ITGA7, ENTHD1, PTTG2, HROB, CD247, RUMY1, ID3, CLCA4, PCBP3, TAF4B, HOXB4, COL2A1, ATP12A, SYNDIG1L, IGFL4, KCNN2,
CCDC158, DRP2, PDZRN3, BCHE, PLA2G4F, DNAH2, ADAMTS9, UGT1A10, CKAP2L, ITLN1, PLCL1, EDN2, RHOU, FKBP7, CHST9, SYNPO2, SAXO1, ABCA4, BMP7, CLIC3, UGT2B11, SULT1A4, SUSD4, HRCT1, MRC2,
AR, CCDC3, DLG4, KCND3, ERBB4, RAB30, NAP1L2, BIRC5, FAM186B, CDC25C, HNRNPA1, FAM78B, KCNK7, GINS2, HOXC13, KIF4B, DAPK2, GCSAM, SYT13, CNNM1, SLC17A9, SLC35F4, TTYH2, SNX31, DSG4,
P2RX7, LRRK2, EPHB6, KLK12, NUP210L, GNG2, LRRC37B, DCST1, FAM3D, CYP2E1, SRGN, GSTM2, MLC1, RND2, APLP1, SMARCD3, ALDH3A1, KRT24, IQCF1, CRLF1, CDHR3, MPZ, SLC2A12, FMOD, ACSM3,
ZNF385B, CLSTN2, COLEC11, RIMBP3B, MXRA8, POU2AF1, MAPK4, MT2A, TBC1D10C, CCDC74A, HJURP, CEL, DAPL1, COQ8A, DYNC1I1, NSG2, SLC44A5, ZNF853, SGO1, LMO2, KRT4, ADPRHL1, DLGAP1, CNR1, CRNN,
TNFSF13B, FSTL4, SCARA3, P2RY6, ATP8B3, MYBL2, SCARF2, STPG2, ARHGEF25, CNGA1, RTN4RL2, MMRN1, CHST8, RAMP1, HRH4, LPAR6, NXF3, TF, FBXO32, MINAR1, CCDC13, PDK4, SLC39A2, KATNAL2, VSIG8,
RAB40AL, NOS2, RAD51AP1, PGLYRP4, PDGFD, VEPH1, AKR1C4, GJC3, ZBTB7C, SYCP2L, FCRLA, RFTN2, BUB1, HNRNPA1L2, WDR17, LYPD3, IFITM2, SULT1A2
